Organism: Homo sapiens
Source: Human Phenotype Ontology gene annotations

Genes with this phenotype in their diseases (29):
- PAX9 (paired box 9): Oligodontia (ORPHA:99798, occasional)
- ARHGEF38 (Rho guanine nucleotide exchange factor 38): Cleft lip/palate (ORPHA:199306, occasional)
- BMP4 (bone morphogenetic protein 4): Cleft lip/palate (ORPHA:199306, occasional)
- FGF3 (fibroblast growth factor 3): deafness with labyrinthine aplasia, microtia, and microdontia (OMIM:610706)
- WNT10A (Wnt family member 10A): Oligodontia (ORPHA:99798, occasional); tooth agenesis, selective, 4 (OMIM:150400)
- FGFR1 (fibroblast growth factor receptor 1): Oligodontia (ORPHA:99798, occasional)
- LRP6 (LDL receptor related protein 6): Oligodontia (ORPHA:99798, occasional)
- MSX1 (msh homeobox 1): Cleft lip/palate (ORPHA:199306, occasional); Oligodontia (ORPHA:99798, occasional)
- NAA80 (N-alpha-acetyltransferase 80, NatH catalytic subunit): auroneurodental syndrome (OMIM:620830, 2/2)
- NEK1 (NIMA related kinase 1): Orofaciodigital syndrome type 2 (ORPHA:2751, occasional)
- IKBKG (inhibitor of nuclear factor kappa B kinase regulatory subunit gamma): ectodermal dysplasia and immunodeficiency 1 (OMIM:300291, 1/1)
- KAT6A (lysine acetyltransferase 6A): autosomal dominant intellectual disability-craniofacial anomalies-cardiac defects syndrome (OMIM:616268, 1/4)
- TGFA (transforming growth factor alpha): Oligodontia (ORPHA:99798, occasional)
- TP63 (tumor protein p63): Cleft lip/palate (ORPHA:199306, occasional)
- CDH1 (cadherin 1): Cleft lip/palate (ORPHA:199306, occasional)
- GREM2 (gremlin 2, DAN family BMP antagonist): Oligodontia (ORPHA:99798, occasional)
- EDA (ectodysplasin A): Oligodontia (ORPHA:99798, occasional)
- SUMO1 (small ubiquitin like modifier 1): Oligodontia (ORPHA:99798, occasional)
- WNT10B (Wnt family member 10B): Oligodontia (ORPHA:99798, occasional)
- NECTIN1 (nectin cell adhesion molecule 1): Cleft lip/palate (ORPHA:199306, occasional)
- COBLL1 (cordon-bleu WH2 repeat protein like 1): Cleft lip/palate (ORPHA:199306, occasional)
- ARHGAP29 (Rho GTPase activating protein 29): Cleft lip/palate (ORPHA:199306, occasional)
- RIC1 (RIC1 partner of RAB6A GEF complex): Cleft lip/palate (ORPHA:199306, occasional)
- IRF6 (interferon regulatory factor 6): Cleft lip/palate (ORPHA:199306, occasional); Oligodontia (ORPHA:99798, occasional)
- ITPR3 (inositol 1,4,5-trisphosphate receptor type 3): immunodeficiency 133 (OMIM:621254, 3/4)
- EDARADD (EDAR associated via death domain): Oligodontia (ORPHA:99798, occasional)
- PDGFRA (platelet derived growth factor receptor alpha): Cleft lip/palate (ORPHA:199306, occasional)
- DLX4 (distal-less homeobox 4): Cleft lip/palate (ORPHA:199306, occasional)
- DLG1 (discs large MAGUK scaffold protein 1): Cleft lip/palate (ORPHA:199306, occasional)

Phenotype: Peg-shaped maxillary lateral incisors
A tooth crown with its mesial and distal sides converging or tapering toward the incisal edge causing severe reduction of mesiodistal diameter
Identifier: HP:0006342
Synonyms: Peg shaped upper lateral incisors
Parent terms: is a Conical incisor
